GSC (Homo sapiens): relations recorded in curated interaction databases

GSC interacts with DSG4 (IntAct/BioGRID) [PMID 28514442, 33961781]; DUSP14 (BioGRID) [PMID 33961781]; FOXA2 (BioGRID/HPRD) [PMID 12642491]; IAH1 (BioGRID) [PMID 33961781]; LRRC15 (IntAct/BioGRID) [PMID 28514442, 33961781]; SMAD1 (BIND/HPRD) [PMID 15761153]; SMAD2 (BIND/HPRD) [PMID 15761153]; SMAD3 (BIND/HPRD) [PMID 15761153]; USP21 (BioGRID) [PMID 31253698].